Organism: Drosophila melanogaster
Source: FlyEnrichr library GO Biological Process 2018
Set type: genes annotated to a Gene Ontology biological process

Genes (123):
achi, ACXA, ACXB, ACXC, aly, aPKC, Arf6, asun, Baldspot, bam, bb8, bel, bgcn, bol, Brca2, Brr2, can, comr, ctp, Ctr1C, Cul3, DCTN5-p25, Ddx1, Diap1, Dic61B,
dila, dj, dmrt11E, DnaJ-60, eIF4E3, eIF4G2, ERR, exu, eya, fbl, fwd, fzo, Grip84, gskt, Hip14, hmw, Hrb27C, Hsp60C, HtrA2, hyd, ifc, Imp, Inx2, Iswi, jar,
Kap-alpha1, kmg, Lam, Lar, Lasp, lds, Lis-1, mael, mei-P26, Mer, Mi-2, mia, mil, mip40, ms(3)76Ba, Mst36Fa, Mst36Fb, Mst84Da, Mst84Db, Mst84Dc, Mst84Dd, Mst87F, Mst89B, mtsh, nht,
nanos, Nup154, orb2, pAbp, PAPLA1, park, pcm, Pdk1, Pex16, piwi, Pkd2, Prp8, Psi, RacGAP84C, Rae1, Raf, Rcd-1r, Rcd7, sa, Sf3a1, Sf3b5, sfl, slmo, SmB, snRNP-U1-70K,
so, spag4, ste24b, ste24c, Syx5, Tasp1, tbrd-1, tbrd-2, topi, tra2, Trl, Trs20, TTLL3B, Tudor-SN, twe, U2A, unc, uri, vis, wnd, wuho, Yip1d1, zpg

Set: male gamete generation (GO:0048232)
